Gene list: HOP-62
Species: Homo sapiens
Database: Harmonizome dataset COSMIC Cell Line Gene CNV Profiles
Description: Non-small cell lung adenocarcinoma cell line. (BRENDA Tissue and Enzyme Source Ontology, BTO_0004080)
Set type: cell line
Association: gene-cell line associations by copy number variation of gene across cell lines
Measurement: copy number variation by microarray

Low copy number (9):
- APOBEC3A_B (APOBEC3A and APOBEC3B deletion hybrid)
- APOBEC3B (apolipoprotein B mRNA editing enzyme catalytic subunit 3B)
- EEF1DP3 (eukaryotic translation elongation factor 1 delta pseudogene 3)
- GSTTP2 (glutathione S-transferase theta pseudogene 2)
- LOC391322 (D-dopachrome tautomerase-like)
- GSTT1 (glutathione S-transferase theta 1)
- FFAR3 (free fatty acid receptor 3)
- CES1P1 (carboxylesterase 1 pseudogene 1)
- ALG1L2 (ALG1 chitobiosyldiphosphodolichol beta-mannosyltransferase like 2)
